# TBX20 (T-box transcription factor 20)

Organism: Homo sapiens
Source: DoRothEA, low-confidence levels D and E
Confidence scale: A (highest, curated) to E (lowest, predicted from motifs or co-expression)

Confidence E, positive mode of regulation (408):
SYNRG, PCDHB10, ZNF569, ZNF202, PSMB7, ADGRL2, PAX6, FGF4, CCDC140, SASH3, HOXD11, P2RY1, RAB11FIP4, KIRREL1, SPIRE1, SLC23A2, KSR1, TP73, TMEM273, TANC1, SNORC, SERPINB1, SPINDOC, MECP2, PPP5C,
FMN2, SPATA31H1, DGAT2, CERS1, DENND2B, RPL32, RBPMS2, PGA3, SIGLEC1, ZNF704, C1orf94, OTULIN, CHRNG, LYPD2, PGAM1, GASK1A, RBM15B, DDX27, PLXNB1, CLEC9A, ZMYM1, TNPO3, BICRAL, CSMD2, DCAKD,
IRAK3, CCDC18, ARL17B, RABL2A, ATM, ALPI, EXOC6B, ELK3, ADGRD1, STAT1, IL1A, THOC5, CACNG7, TMEM205, ADK, EDAR, PTTG1IP, THOC2, FAM131C, TFDP3, DHX16, SAMM50, KRIT1, STRBP, FGF11,
ATP10D, RAP1GAP2, NUP133, TRIOBP, TJP3, ELMO1, CNTRL, KRTAP10-3, PPP6R2, DDX11, APIP, C12orf42, PIGV, CLK2, SAA1, DAZ4, RREB1, ATP6AP2, SARM1, TRAPPC12, MRPL46, EMC10, NANOS3, METTL15, ENHO,
TMEM72, EIF3F, IMPA2, CSMD3, SLC39A8, SEC14L1, DMAC2L, UBE3D, ADCY1, HOXA3, USP4, PPM1J, EGFL7, OR10A2, RGS5, JAGN1, ARG1, GRIA1, CCSER2, WDR35, STOML2, PIK3C2A, CRNN, CLEC3B, VRK3,
SCGB2A2, CCNL1, RPH3A, HEPACAM, TAF1, OR1A1, TCTA, PTAFR, PIK3IP1, SUSD5, KCNK6, MT1B, MYO1B, LRRC20, CROCC, DEFB135, DEDD, TIMMDC1, BCAP29, LTA4H, BTBD3, NAAA, SPACA3, ASTN2, PSMB6,
LAG3, PABPN1L, RAB5IF, REG3A, ASB18, CEP162, RBM24, CC2D1A, ACSL1, KRABD1, CD300E, MMS22L, GRB10, RGS6, PRKCSH, PLSCR2, GHR, PGA5, RASAL1, PSD4, CBS, RCAN3, TRAPPC9, NAGA, CFAP298,
EBF1, RBBP5, NMI, GRHL3, LRRC75A, STK3, IGSF3, FGF10, FYN, SULT1A1, PSMC1, ACOT11, RFFL, LTA, TXNDC9, PPP1R3A, CLIP4, ITPRIP, KATNBL1, CABP5, BAD, ZHX3, NEDD4L, AXDND1, NLGN1,
DDAH1, SYT9, IL19, CUL9, CEP192, JDP2, MACF1, URGCP-MRPS24, IL7R, SCGB3A2, SYNE2, TNFRSF8, SLC6A2, HADHA, CDHR5, DPYSL3, GRAMD1B, ACKR3, URGCP, NDUFAF2, KIF4A, COL3A1, KEAP1, CSN1S1, CEP350,
SEPTIN9, LRIG1, TRIM39, CXCR5, POU2AF1, TRIP10, GPRC5A, PSG6, FNIP1, TRIM51, PROSER2, TMCO6, IAPP, MARK2, MAGI3, BEND6, ARVCF, ITGB4, C1orf74, FAM107A, SNTB2, NOL12, VWA3A, SPINK14, DUSP19,
NKRF, FOXB1, TOPORS, H2AC6, NEK2, CST11, MUSTN1, CYBA, DYM, FGF13, CDHR2, HAS3, RAB27A, IL21R, OCRL, DNAI3, TMCC2, HIVEP1, DGKD, ANKRD66, RABL2B, GNL1, SNUPN, ZNF2, THNSL2,
ARHGAP27, LSM10, EDDM3B, CSAG3, RIPK3, KIF1A, FHIP1A, TPPP3, CACNA2D4, RAB41, ITPRIPL1, POMC, TIE1, TNFRSF13C, CPNE4, CLDN18, FAM9A, RBM28, ADD3, TUBGCP4, GZMK, TBCCD1, ANKRD7, ETFBKMT, CELF4,
INMT, SLC6A9, TRIM7, TUBD1, GJD3, PGA4, DDX49, RFLNA, STK17B, SORBS2, ZNF185, ADAMTS12, TMEM164, AKNA, GNB5, FZR1, ZNF707, AMY2B, OR8H1, PGLYRP1, NFATC4, TSC1, TAAR8, SAMD3, GLRA3,
ADCYAP1R1, UXS1, NAP1L5, APBB2, PRAG1, PRKCZ, RTKN2, ZFYVE9, TTLL2, STARD8, ATXN2, MPV17L, POLR2J, ENTPD3, RAPGEF6, FAM9B, CYSTM1, SLAMF7, MESP1, DAZ2, VENTX, OTOGL, SLC25A27, C16orf54, KLHL12,
SMYD3, KRTAP3-3, CSAD, GP6, EPHA10, PRLR, ZNF692, TMEM268, HTR3D, TRPV3, PDCD11, PKP4, OR1B1, CAB39L, ATRAID, CEP89, ODAD3, B4GALNT3, CYP1A2, MTERF2, OSBP2, ACTR2, DLL3, SUCLG2, SMIM12,
TNIP1, PAQR5, RAB11FIP5, CCR8, ADAMTS17, GPR137, BORCS8-MEF2B, B3GALT5, NDUFA2, GOLGA8A, TBCB, BSND, TTC21A, SETDB2, CHI3L1, KEL, TACC2, PATJ, GUCA1A, EFHB, ABHD12B, SLC11A1, HECTD4, GALNT10, NPR1,
OC90, OCLN, DDC, RNF8, FBN3, APBA3, SLC25A24, P2RY2
